# Progenitor cell, Kidney, Corticotroph tumor

Organism: Homo sapiens
Source: CellMarker 2.0
Tissue: Kidney
Condition: Corticotroph tumor

Marker genes (2):
- SOX9 (SRY-box transcription factor 9): experiment (PMID 33773184)
- SOX2 (SRY-box transcription factor 2): experiment (PMID 33773184)

Cell Ontology: CL:0011026
Papers: A human ACTH-secreting corticotroph tumoroid model: Novel Human ACTH-Secreting Tumor Cell in vitro Model. EBioMedicine 2021 (PMID 33773184)
